Organism: Homo sapiens
Source: Harmonizome dataset GO Molecular Function Annotations 2023
Set type: molecular function
Association: gene-molecular function associations from curated gene annotations
Measurement: association by literature curation

Genes (8):
- CILP (cartilage intermediate layer protein)
- CILP2 (cartilage intermediate layer protein 2)
- ENPP1 (ectonucleotide pyrophosphatase/phosphodiesterase 1)
- ENPP5 (ectonucleotide pyrophosphatase/phosphodiesterase family member 5)
- NUDT12 (nudix hydrolase 12)
- NUDT13 (nudix hydrolase 13)
- NUDT17 (nudix hydrolase 17)
- NUDT6 (nudix hydrolase 6)

Gene set: dinucleotide phosphatase activity
Catalysis of the reaction: a dinucleotide + H2O = 2 mononucleotides. (Gene Ontology, GO_0004551)
Link: http://amigo.geneontology.org/amigo/term/GO:0004551
